Organism: Mus musculus (genes given as human orthologs)
Source: Harmonizome dataset MPO Gene-Phenotype Associations
Set type: phenotype
Association: gene-phenotype associations from phenotyping studies of knockout mice
Measurement: association by various assays depending on phenotype

Genes (162):
ADCY9, AMPD3, ASH1L, AVPR1A, B3GNT5, BANK1, BCL2L11, BHLHE40, BIRC3, BTK, BTLA, C1QTNF3, CABIN1, CACNB4, CCL13, CCR1, CCR2, CCR4, CCR5, CCR7, CD1D, CD22, CD274, CD28, CD40,
CD69, CD79A, CD81, CDKN1A, CEBPB, CH25H, CHRNA4, CHRNB2, CLK1, CXCR4, CYLD, DEF6, DLK1, DUSP4, EFS, ESR1, FAS, FASLG, FCGR1A, FCGR2B, FCMR, FCRLA, FCRLB, FLG, FOXP3,
FYN, GABPB2, GADD45A, GAP43, GAPT, GNAI2, GPR132, HLA-DOA, HR, HRH1, HSD17B11, ICOS, IFNG, IGHG1, IGHM, IKZF3, IL10, IL10RA, IL13, IL13RA1, IL13RA2, IL17F, IL2, IL2RA, IL2RB,
IL4, IL4R, IL6, IL6ST, INPP5D, ITGB2, ITGB3, JAK1, LAMA2, LAT, LAX1, LCK, LCP2, LGALS3, LY86, LYN, MAN2A1, MAP3K8, MAP4K5, MAVS, MIR150, MTA3, MYD88, MYSM1, NFATC1,
NFATC2, NFE2L2, NFKB1, NFKB2, NFKBIA, NFKBIE, NIPAL3, NLRP6, NOS2, NPY1R, PDCD1, PDCD1LG2, PIGR, PIK3C2A, PKN1, POLB, PPARG, PPIA, PRKAB1, PRKCD, PSTPIP2, PTPN22, PTPN6, PTPRC, PYCARD,
RASGRP1, RASSF5, RC3H1, REL, RETNLB, RGS13, RNF128, RO60, SAMSN1, SCARF1, SELP, SEMA4B, SH2B2, SH2D1A, SIAE, SNX5, SPTA1, STAT1, STAT6, TANK, TBC1D10C, TCIRG1, TIMD4, TLR8, TNFRSF13B,
TNFRSF21, TNFRSF9, TNFSF10, TNFSF13, TNIP1, TRAF3IP2, TREX1, TYROBP, UNC93B1, UXS1, ZAP70, ZC3H12A

Gene list: increased igg level
An abnormally increased level of immunoglobulin G in blood. (Human Phenotype Ontology, HP_0003237)
Link: http://www.informatics.jax.org/searches/Phat.cgi?id=MP:0002493
